Gene set: Infantile Severe Myoclonic Epilepsy
Species: Homo sapiens
Database: Enrichr library DisGeNET
Set type: genes associated with a disease
Resource: https://www.disgenet.org

Genes (32):
GPHN, STXBP1, SNX27, QTGAL, CHD2, CPLX1, POLG, ADRA1D, GABRB3, SAMD12, GABRD, PMP22, GAPDH, CACNA1A, MTOR, SCN8A, POMC, GABRG2, B3GNT2, SCN2A, SCN1B, SCN9A, GABRA1, PCDH19, TSPYL4,
PRRT2, RAPGEF2, SCN1A, TNRC6A, CACNB4, CACNA1G, EPHA5
